# MP:0001748 increased circulating adrenocorticotropin level

Organism: Mus musculus
Source: Enrichr library MGI Mammalian Phenotype 2017
Set type: genes associated with a phenotype

Genes (11):
Ntrk2 Sstr2 Drd2 Tlr2 Nr3c1 Mc2r Grid2 Cyp11a1 Cnr1 Cort Cyp11b1
